GO term: regulation of regulatory ncRNA processing
Species: Sus scrofa
Database: Gene Ontology annotations
Description: Any process that modulates the frequency, rate or extent of regulatory non-coding RNA processing.
Identifier: GO:0070920
Synonyms: regulation of gene silencing by RNA, production of guide RNA; regulation of gene silencing by RNA, production of small RNA
Parent terms: is a regulation of gene silencing by regulatory ncRNA; is a regulation of primary metabolic process
Regulates: regulates regulatory ncRNA processing
Child terms with annotated genes: regulation of siRNA processing (1); regulation of miRNA processing (5)
Aspect: biological process
Evidence codes: IBA biological aspect of ancestor

Genes annotated directly (2):
- TARBP2 (TARBP2 subunit of RISC loading complex): involved in, IBA
- PRKRA (protein activator of interferon induced protein kinase EIF2AK2): involved in, IBA

Further genes annotated to more specific terms (4):
BCDIN3D TGFB1 TRUB1 ZC3H10
